Relations of Homo sapiens SCARF1 in curated interaction databases, through Pathway Commons

SCARF1 interacts with CALR (HPRD) [PMID 15371419]; CLDN7 (IntAct/BioGRID) [PMID 32296183]; COQ9 (IntAct/BioGRID) [PMID 32296183]; CREB3L1 (IntAct/BioGRID) [PMID 32296183]; CYSRT1 (IntAct/BioGRID) [PMID 32296183]; FAM209A (IntAct/BioGRID) [PMID 32296183]; GJA8 (IntAct/BioGRID) [PMID 32296183]; GPR37L1 (IntAct/BioGRID) [PMID 32296183]; GPX8 (IntAct/BioGRID) [PMID 32296183]; HSD17B13 (IntAct/BioGRID) [PMID 32296183]; KCNJ6 (IntAct/BioGRID) [PMID 32296183]; KRTAP1-1 (IntAct/BioGRID) [PMID 32296183]; KRTAP10-8 (IntAct/BioGRID) [PMID 32296183]; KRTAP5-7 (IntAct/BioGRID) [PMID 32296183]; LCE1D (IntAct/BioGRID) [PMID 32296183]; LHFPL2 (IntAct/BioGRID) [PMID 32296183]; MEOX2 (BioGRID) [PMID 32296183]; MRM3 (IntAct/BioGRID) [PMID 32296183]; NEMP1 (IntAct/BioGRID) [PMID 32296183]; SCARF2 (HPRD) [PMID 12154095]; SLC7A14 (IntAct/BioGRID) [PMID 32296183]; TAGLN (IntAct) [PMID 32774160]; TGM1 (IntAct/BioGRID) [PMID 32296183].